# CCDC17 (coiled-coil domain containing 17)

Organism: Homo sapiens
Source: ChEA3, ARCHS4 co-expression library
Content: the 300 genes whose expression follows the factor's most closely across public RNA-seq samples

Co-expressed genes (300):
GAS2L2, CDHR3, LRRC46, CFAP157, CFAP73, WDR38, DNAI2, CCDC78, FOXJ1, CLXN, LDLRAD1, SNTN, MS4A8, FAM216B, RSPH1, TEKT1, UBXN10, CD164L2, DCDC2B, CCDC33, PLEKHS1, DNAI1, TMEM190, SAXO2, CIBAR2,
SPATA18, ODAD1, CFAP100, TSPAN1, SPAG6, LRRC71, CFAP45, TPPP3, ZMYND10, CAPSL, CFAP65, DTHD1, DNAAF1, CAPS, CYP4B1, STOML3, LRRC10B, CCDC190, LRRC23, ANKRD66, DNAH3, SLC44A4, CFAP70, ALDH3B1, NWD1,
CROCC2, CFAP43, DRC3, CIMAP3, DNAH10, ARMC3, DRC1, MAPK15, VWA3B, CYP2F1, SCGB1A1, DNAH2, ROPN1L, VWA3A, PRR29, MAP3K19, SPEF1, DNAH9, ZBBX, RSPH4A, TUBA4B, CFAP46, APOBEC4, PLEKHG7, DNAH12,
BPIFB1, LOC102723475, DNAH5, ECT2L, CCDC146, CFAP57, MORN5, CHST9, CIMIP2B, CFAP52, SCGB3A1, CNGA4, CFAP126, WFDC2, TMEM231, NHLRC4, CACNG6, DNAH6, HYDIN, FHAD1, CFAP91, ODAD2, CLIC6, SPAG17, DLEC1,
MSMB, GSTA2, ADH7, CDS1, TEKT4, TSPAN19, CFAP263, SPAG8, AGBL2, FAM81B, CFAP44, FANK1, CRACDL, MUC5AC, ALOX15, CELSR1, ALDH3A1, ERICH3, ATP2C2, SLPI, CFAP77, NEK10, SERPINB11, DZIP1L, ADGB,
CROCC, DNAAF3, DNAH11, WFDC6, TTLL9, DYNLRB2, SPEF2, ABCA13, CETN2, RP1, MUC16, DNALI1, CFAP184, EFHC1, CCDC187, ODAD3, ODAD4, PRDX5, CFAP99, DUOX1, DNAJA4, IFT172, SRD5A2, CDHR4, GSTA1,
CIMAP1B, CFAP144, DYDC2, DNAH7, AK8, CCDC89, KATNIP, RIBC1, CXCL17, CAPN9, RABL2B, TTC29, AK7, CCDC60, BBOF1, MROH9, AGR3, SLC22A4, NSUN7, CCDC40, MARCHF10, CYP2B7P, MUC4, DRC7, AQP3,
DRC2, TSNAXIP1, TMC4, AQP5, DNAH1, TEKT2, MUC15, NEK11, PRR15, RAB36, LRP11, CFAP206, SAXO4, CCDC170, TIPE1, MUC20, LRRC18, RABL2A, DNAI3, TUBB4B, HSPD1P21, IFT140, RSPH10B, ARHGAP39, DHRS9,
MDH1B, TJP3, ST6GALNAC1, LRRC43, ANKUB1, RRAD, SCNN1B, CES1, ELF3, EPHX1, SLFN13, DRC9, TTLL10, ZNF474, IL5RA, CFAP221, WNT9A, DYNLT5, ZDHHC1, TTC21A, DYNLT4, CLMN, EFHB, TRPV4, CYP2A13,
PROM1, LRRC56, WDR49, SPATS1, KCNRG, FRMPD2, DNAI7, ALCAM, AKAP14, DRC10, ZNF440, BEST4, IFT27, ERN2, SLC27A2, PROS1, GOLGA2P5, TMEM232, DNAJB13, CYP4X1, CFAP61, VSTM2L, AMY1C, LRRC74B, TOGARAM2,
CCDC39, SPA17, CATSPERD, ST6GALNAC2, CC2D2A, GSTA7P, NPHP1, TMT1A, FXYD3, SCPEP1, PPIL6, CHST6, AGR2, SCNN1A, KIF19, FRMPD2B, RSPH10B2, PIGR, SEC14L3, BICDL2, CIB1, ENKUR, OSCP1, GOLGA2P7, STEAP3,
IFT54, LRRIQ1, CMTM4, BAIAP3, TEX26, SLC22A23, CGN, GCLC, DYNC2H1, BAIAP2L1, NME5, SACK1E, ABHD2, TP73, ZBTB7C, GPR162, UNC119B, MYH14, DNAI4, CYB561, ELP3, PTPRU, NEK5, FAM174A, SLC16A5
